# phosphatidylinositol 3-kinase complex, class IA (GO:0005943)

Organism: Mus musculus
Source: miEAA, GO Annotations indirect mature

microRNAs (36):
- mmu-miR-103-3p
- mmu-miR-126a-3p
- mmu-miR-15a-5p
- mmu-miR-1b-5p
- mmu-miR-208a-5p
- mmu-miR-297a-5p
- mmu-miR-297b-3p
- mmu-miR-3078-5p
- mmu-miR-3095-5p
- mmu-miR-324-3p
- mmu-miR-329-3p
- mmu-miR-340-5p
- mmu-miR-362-3p
- mmu-miR-381-3p
- mmu-miR-425-5p
- mmu-miR-466a-3p
- mmu-miR-466b-3p
- mmu-miR-466c-3p
- mmu-miR-466d-3p
- mmu-miR-466d-5p
- mmu-miR-466e-3p
- mmu-miR-466f-3p
- mmu-miR-466i-3p
- mmu-miR-466i-5p
- mmu-miR-466k
- mmu-miR-466l-3p
- mmu-miR-466l-5p
- mmu-miR-466m-3p
- mmu-miR-466o-3p
- mmu-miR-466p-3p
- mmu-miR-467f
- mmu-miR-467g
- mmu-miR-539-3p
- mmu-miR-669f-3p
- mmu-miR-873a-5p
- mmu-miR-9-5p
